progressive myoclonus epilepsy
Mus musculus, Alliance of Genome Resources disease annotations

A variable age at onset electroclinical syndrome characterized by a relentlessly progressive disease course until death.

Identifier: DOID:891
Synonyms: atypical inclusion body disease; atypical inclusion-body diseases; Biotin-Responsive Encephalopathies; Biotin Responsive Encephalopathy; Familial Progressive Myoclonic Epilepsy; May White syndrome
Parent terms: is a variable age at onset electroclinical syndrome; is a Myoclonic Epilepsies
Child terms with annotated genes: dentatorubral-pallidoluysian atrophy (2); sensory ataxic neuropathy, dysarthria, and ophthalmoparesis (1); progressive myoclonus epilepsy 4 (1); progressive myoclonus epilepsy 10 (1); progressive myoclonus epilepsy 3 (2); progressive myoclonus epilepsy 7 (1); progressive myoclonus epilepsy 6 (1); progressive myoclonus epilepsy 9 (1); progressive myoclonus epilepsy 8 (1); spinal muscular atrophy with progressive myoclonic epilepsy (1); MERRF Syndrome (1); Lafora disease (4); Unverricht-Lundborg syndrome (2)
Evidence codes: IEA electronic annotation; TAS traceable author statement

Associated genes (6):
- Gosr2 (golgi SNAP receptor complex member 2): implicated via orthology, IEA based on Membrin (Dme)
- Epm2a (epilepsy, progressive myoclonic epilepsy, type 2 gene alpha): implicated via orthology, IEA based on EPM2A (Hsa)
- Scarb2 (scavenger receptor class B, member 2): implicated, TAS (Scarb2<tm1Psa>) PMID:25316793
- Sema6b (sema domain, transmembrane domain (TM), and cytoplasmic domain, (semaphorin) 6B): implicated via orthology, IEA based on SEMA6B (Hsa)
- Optn (optineurin): marker via orthology, IEA based on OPTN (Hsa)
- Slc7a6os (solute carrier family 7, member 6 opposite strand): implicated via orthology, IEA based on SLC7A6OS (Hsa)

Further genes annotated to more specific terms (16):
- Asah1 (N-acylsphingosine amidohydrolase 1)
- Atn1 (atrophin 1)
- Cers1 (ceramide synthase 1)
- Cstb (cystatin B)
- Gpatch1 (G patch domain containing 1)
- Gys1 (glycogen synthase 1, muscle)
- Gys2 (glycogen synthase 2)
- Kcnc1 (potassium voltage gated channel, Shaw-related subfamily, member 1)
- Kctd7 (potassium channel tetramerisation domain containing 7)
- Lmnb2 (lamin B2)
- Nhlrc1 (NHL repeat containing 1)
- Polg (polymerase (DNA directed), gamma)
- Prdm8 (PR domain containing 8)
- Prickle1 (prickle planar cell polarity protein 1)
- Rere (arginine glutamic acid dipeptide (RE) repeats)
- Trmu (tRNA 5-methylaminomethyl-2-thiouridylate methyltransferase)
